Panel: Hypogonadotropic hypogonadism
Organism: Homo sapiens
Source: PanelApp Australia gene panels (green: diagnostic grade; amber: borderline; red: low evidence)
This panel contains genes associated with hypogonadotropic hypogonadism. It includes genes from the Genomics England PanelApp 'hypogonadotropic hypogonadism' panel V1.42. For multiple pituitary hormone deficiencies, apply Pituitary hormone deficiency panel.
Parent terms: is a Endocrine disorders

Genes on the panel (99):
- AMH (anti-Mullerian hormone): amber, (monoallelic; Hypogonadotropic hypogonadism, MONDO:0018555) PMID:31291191
- ANOS1 (anosmin 1): green, (x-linked; Hypogonadotropic hypogonadism 1 with or without anosmia (Kallmann syndrome 1), MIM# 308700) PMID:1594017 PMID:8504298
- ARHGAP35 (Rho GTPase activating protein 35): green, (monoallelic; Hypogonadotropic hypogonadism, MONDO:0015770, ARHGAP35-related)
- ARHGAP5 (Rho GTPase activating protein 5): red, (monoallelic; Kallmann syndrome MONDO:0018800) PMID:39308770 PMID:36178483
- ARNT2 (aryl hydrocarbon receptor nuclear translocator 2): amber, (biallelic; Webb-Dattani syndrome 615926)
- AXL (AXL receptor tyrosine kinase): red, (monoallelic; Hypogonadotropic hypogonadism, MONDO:0018555, AXL-related) PMID:24476074
- BMP4 (bone morphogenetic protein 4): green, (monoallelic; Microphthalmia, syndromic 6, MIM#607932)
- CCDC141 (coiled-coil domain containing 141): amber, (both monoallelic and biallelic; congenital hypogonadotropic hypogonadism, MONDO:0015770, CCDC141-related) PMID:251920460 PMID:28324054
- CCDC149 (coiled-coil domain containing 149): red, (biallelic; Syndromic disease, MONDO:0002254, CCDC149-related) PMID:40459248 PMID:42554577
- CHD7 (chromodomain helicase DNA binding protein 7): green, (monoallelic; Hypogonadotropic hypogonadism 5 with or without anosmia (612370); CHARGE syndrome (214800)) PMID:29152903 PMID:30733481
- CLPP (caseinolytic mitochondrial matrix peptidase proteolytic subunit): amber, (biallelic; Perrault syndrome 3, MIM# 614129) PMID:23541340 PMID:25956234
- CPE (carboxypeptidase E): green, (biallelic; BDV syndrome MONDO:0859150) PMID:26120850 PMID:32936766
- CUL4B (cullin 4B): green, (x-linked; Mental retardation, X-linked, syndromic 15 (Cabezas type)	300354)
- DCAF17 (DDB1 and CUL4 associated factor 17): green, (biallelic; Woodhouse-Sakati syndrome, MIM#	241080) PMID:19026396 PMID:20507343
- DLG2 (discs large MAGUK scaffold protein 2): green, (monoallelic; delayed puberty, self-limited, MONDO:0859205) PMID:32341572
- DUSP6 (dual specificity phosphatase 6): red, (monoallelic; Hypogonadotropic hypogonadism 19 with or without anosmia - MIM#615269) PMID:23643382 PMID:32389901
- EIF2S3 (eukaryotic translation initiation factor 2 subunit gamma): green, (x-linked; MEHMO syndrome, MIM# 300148) PMID:23063529 PMID:27333055
- EMX2 (empty spiracles homeobox 2): green, (monoallelic; Schizencephaly, MIM# 269160Hypogonadotropic hypogonadism, MONDO:0015770, EMX2-related; 46,XX or XY DSD, EMX2-related) PMID:41765865 PMID:34829455
- ESRP2 (epithelial splicing regulatory protein 2): amber, (monoallelic; Cleft palate, MONDO:0016064; Hypopituitarism MONDO:0005152) PMID:29805042
- FEZF1 (FEZ family zinc finger 1): amber, (biallelic; Hypogonadotropic hypogonadism 22, with or without anosmia 616030) PMID:25192046 PMID:32400067
- FGF17 (fibroblast growth factor 17): green, (monoallelic; Hypogonadotropic hypogonadism 20 with or without anosmia, MIM# 615270) PMID:23643382 PMID:31748124
- FGF8 (fibroblast growth factor 8): green, (monoallelic; Hypogonadotropic hypogonadism 6 with or without anosmia (612702)) PMID:22319038 PMID:21832120
- FGFR1 (fibroblast growth factor receptor 1): green, (monoallelic; Hypogonadotropic hypogonadism 2 with or without anosmia 147950)
- FLRT3 (fibronectin leucine rich transmembrane protein 3): red, (unknown; Hypogonadotropic hypogonadism 21 with anosmia (MIM# 615271)) PMID:23643382 PMID:31200363
- FOXA2 (forkhead box A2): green, (monoallelic; Hypopituitarism, MONDO:0005152; Hyperinsulinism, MONDO:0002177)
- FSHB (follicle stimulating hormone subunit beta): green, (biallelic; Hypogonadotropic hypogonadism 24 without anosmia, MIM#229070) PMID:8220432 PMID:9280841
- GLI2 (GLI family zinc finger 2): green, (monoallelic; Culler-Jones syndrome (615849); Holoprosencephaly 9 (610829)) PMID:14581620 PMID:25878059
- GLI3 (GLI family zinc finger 3): green, (monoallelic; Greig cephalopolysyndactyly syndrome (175700); Pallister-Hall syndrome (146510)) PMID:24736735 PMID:15739154
- GNAI2 (G protein subunit alpha i2): green, (monoallelic; Syndromic disease MONDO:0002254, GNAI2-related) PMID:31036916 PMID:40926810
- GNRH1 (gonadotropin releasing hormone 1): green, (biallelic; Hypogonadotropic hypogonadism 12 with or without anosmia, MIM# 614841) PMID:19535795 PMID:19567835
- GNRHR (gonadotropin releasing hormone receptor): green, (biallelic; Hypogonadotropic hypogonadism 7 without anosmia (146110))
- HAMP (hepcidin antimicrobial peptide): red, (biallelic; Haemochromatosis, type 2B, MIM# 613313) PMID:12469120 PMID:34828384
- HESX1 (HESX homeobox 1): green, (both monoallelic and biallelic; Growth hormone deficiency with pituitary anomalies (182230); Pituitary hormone deficiency, combined, 5 (182230)) PMID:14561704 PMID:26781211
- HFE (homeostatic iron regulator): red, (biallelic; Haemochromatosis, MIM# 235200)
- HID1 (HID1 domain containing): green, (biallelic; Developmental and epileptic encephalopathy 105 with hypopituitarism MIM#619983) PMID:33999436
- HJV (hemojuvelin BMP co-receptor): red, (biallelic; Hemochromatosis, type 2A, MIM# 602390)
- HS6ST1 (heparan sulfate 6-O-sulfotransferase 1): red, (other; {Hypogonadotropic hypogonadism 15 with or without anosmia} 614880) PMID:21700882
- IFT56 (intraflagellar transport 56): red, (biallelic; biliary, renal, neurologic, and skeletal syndrome, MONDO:0859191) PMID:32617964
- IGSF10 (immunoglobulin superfamily member 10): amber, (both monoallelic and biallelic; Disorder of sex differentiation, MONDO:0002145, IGSF10-related) PMID:27137492 PMID:31042289
- IL17RD (interleukin 17 receptor D): red, (both monoallelic and biallelic; Hypogonadotropic hypogonadism 18 with or without anosmia, MIM# 615267) PMID:23643382 PMID:32389901
- JAG1 (jagged canonical Notch ligand 1): amber, (monoallelic; Hypogonadotropic hypogonadism, MONDO:0015770, JAG1-related) PMID:36729644
- KISS1 (KiSS-1 metastasis suppressor): amber, (biallelic; Hypogonadotropic hypogonadism 13 with or without anosmia, MIM#	614842) PMID:22335740 PMID:25783047
- KISS1R (KISS1 receptor): green, (biallelic; Hypogonadotropic hypogonadism 8 with or without anosmia (MIM#614837)) PMID:17164310 PMID:31073722
- KLB (klotho beta): green, (monoallelic; Hypogonadotropic hypogonadism MONDO:0018555, KLB-related) PMID:28754744
- LEPR (leptin receptor): green, (biallelic; Obesity due to leptin receptor gene deficiency, MONDO:0013992) PMID:17229951 PMID:29545012
- LGR4 (leucine rich repeat containing G protein-coupled receptor 4): red, (monoallelic; Delayed puberty, self-limited, MONDO:0859205) PMID:32493844
- LHB (luteinizing hormone subunit beta): green, (biallelic; Hypogonadotropic hypogonadism 23 with or without anosmia (MIM#228300)) PMID:17761593 PMID:28092701
- LHX3 (LIM homeobox 3): green, (biallelic; Pituitary hormone deficiency, combined, 3 (221750))
- LHX4 (LIM homeobox 4): green, (monoallelic; Pituitary hormone deficiency, combined, 4 (262700)) PMID:18073311 PMID:18445675
- MT-TS2 (mitochondrially encoded tRNA serine 2 (AGU/C)): green, (mitochondrial; Mitochondrial disease (MONDO:0044970), MT-TS2-related) PMID:9792552 PMID:10090882
- NDNF (neuron derived neurotrophic factor): amber, (both monoallelic and biallelic; Hypogonadotropic hypogonadism 25 with anosmia MIM#618841) PMID:31883645 PMID:40788466
- NEUROG3 (neurogenin 3): green, (biallelic; Congenital malabsorptive diarrhea 4, MONDO:0012479; Hypogonadotropic hypogonadism, MONDO:0018555) PMID:36149814 PMID:27533310
- NHLH2 (nescient helix-loop-helix 2): red, (biallelic; Hypogonadotropic hypogonadism 27 without anosmia , MIM#	619755) PMID:35066646
- NKX2-1 (NK2 homeobox 1): red, (monoallelic; NKX2-1 related choreoathetosis and congenital hypothyroidism with or without pulmonary dysfunction, MONDO:0100520) PMID:10931427 PMID:27066577
- NLGN3 (neuroligin 3): amber, (x-linked; X-linked complex neurodevelopmental disorder MONDO:0100148; {Autism susceptibility, X-linked 1} - MIM#300425) PMID:28584888 PMID:12669065
- NOS1 (nitric oxide synthase 1): green, (monoallelic; Hypogonadotropic hypogonadism, MONDO:0018555) PMID:36197968
- NR0B1 (nuclear receptor subfamily 0 group B member 1): green, (x-linked; Adrenal hypoplasia, congenital (MIM# 300200); 46XY sex reversal 2, dosage-sensitive, MIM#	300018) PMID:19508677 PMID:26030781
- NRP1 (neuropilin 1): red, (monoallelic; Hypogonadotropic hypogonadism MONDO:0018555) PMID:34636164 PMID:28334861
- NRP2 (neuropilin 2): red, (monoallelic; Hypogonadotropic hypogonadism, MONDO:0018555) PMID:34636164 PMID:28334861
- NSMF (NMDA receptor synaptonuclear signaling and neuronal migration factor): red, (monoallelic; Hypogonadotropic hypogonadism 9 with or without anosmia, MIM#	614838) PMID:15362570 PMID:17235395
- OTX2 (orthodenticle homeobox 2): green, (monoallelic; Pituitary hormone deficiency, combined, 6 (613986); Microphthalmia, syndromic 5 (610125)) PMID:19965921 PMID:22715480
- PCSK1 (proprotein convertase subtilisin/kexin type 1): green, (biallelic; Obesity with impaired prohormone processing MIM#600955) PMID:30383237
- PLEKHA6 (pleckstrin homology domain containing A6): red, (monoallelic; idiopathic hypogonadotropic hypogonadism MONDO:0018555)
- PLXNA1 (plexin A1): amber, (monoallelic; Hypogonadotropic hypogonadism MONDO:0018555, PLXNA1-related) PMID:28334861 PMID:30467832
- PLXNA3 (plexin A3): green, (x-linked; Hypogonadotropic hypogonadism)
- PLXNB1 (plexin B1): amber, (monoallelic; Hypogonadotropic hypogonadism MONDO:0018555) PMID:35170806
- PNPLA6 (patatin like domain 6, lysophospholipase): green, (biallelic; Oliver-McFarlane syndrome (275400); Spastic paraplegia 39, autosomal recessive (612020)) PMID:25033069
- POLR3A (RNA polymerase III subunit A): green, (biallelic; Leukodystrophy, hypomyelinating, 7, with or without oligodontia and/or hypogonadotropic hypogonadism (607694))
- POLR3B (RNA polymerase III subunit B): green, (biallelic; Leukodystrophy, hypomyelinating, 8, with or without oligodontia and/or hypogonadotropic hypogonadism; OMIM #614381) PMID:27512013 PMID:23355746
- POU6F2 (POU class 6 homeobox 2): amber, (both monoallelic and biallelic; Hypogonadotropic hypogonadism, MONDO:0018555) PMID:37600690
- PRDM13 (PR/SET domain 13): amber, (biallelic; Cerebellar dysfunction, impaired intellectual development, and hypogonadotropic hypogonadism, MIM# 619761) PMID:34730112
- PROK2 (prokineticin 2): green, (both monoallelic and biallelic; Hypogonadotropic hypogonadism 4 with or without anosmia (MIM#610628)) PMID:18559922 PMID:17054399
- PROKR2 (prokineticin receptor 2): green, (both monoallelic and biallelic; Hypogonadotropic hypogonadism 3 with or without anosmia (244200)) PMID:22319038 PMID:25678757
- PROP1 (PROP paired-like homeobox 1): green, (biallelic; Pituitary hormone deficiency, combined, 2 MIM# 262600)
- PTTG1 (PTTG1 regulator of sister chromatid separation, securin): red, (monoallelic; Delayed puberty, self-limited, MONDO:0859205) PMID:30608578
- RAX (retina and anterior neural fold homeobox): amber, (biallelic; Microphthalmia, syndromic 16, MIM#611038)
- RBM28 (RNA binding motif protein 28): amber, (biallelic; ANE syndrome; Alopecia, neurologic defects, and endocrinopathy syndrome (612079)) PMID:20231366 PMID:18439547
- RNF216 (ring finger protein 216): green, (biallelic; Cerebellar ataxia-hypogonadism syndrome, MONDO:0008935) PMID:25841028 PMID:23656588
- ROBO1 (roundabout guidance receptor 1): green, (both monoallelic and biallelic (but biallelic mutations cause a more severe disease form); Pituitary hormone deficiency, combined or isolated, 8, MIM#	620303) PMID:30692597
- SEMA3A (semaphorin 3A): green, (both monoallelic and biallelic (but biallelic mutations cause a more severe disease form); Hypogonadotropic hypogonadism 16 with or without anosmia - MIM#614897) PMID:28075028 PMID:33369061
- SEMA3E (semaphorin 3E): red, (biallelic; ?CHARGE syndrome (MIM#214800)) PMID:25985275
- SEMA3F (semaphorin 3F): green, (monoallelic; Hypogonadotropic hypogonadism)
- SLC29A3 (solute carrier family 29 member 3): green, (biallelic; Histiocytosis-lymphadenopathy plus syndrome, MIM# 602782) PMID:18940313 PMID:19336477
- SLC40A1 (solute carrier family 40 member 1): red, (monoallelic; Haemochromatosis, type 4, MIM# 606069) PMID:11431687 PMID:11518736
- SMCHD1 (structural maintenance of chromosomes flexible hinge domain containing 1): green, (monoallelic; Bosma arhinia microphthalmia syndrome, MIM#	603457; Arhinia, choanal atresia, microphthalmia MONDO:0011323) PMID:28067909 PMID:38808953
- SOX10 (SRY-box transcription factor 10): green, (monoallelic; Kallman syndrome; PCWH syndrome (MIM#609136)) PMID:23643381 PMID:15004559
- SOX11 (SRY-box transcription factor 11): green, (monoallelic; Intellectual developmental disorder with microcephaly and with or without ocular malformations or hypogonadotropic hypogonadism, MIM# 615866) PMID:29459093 PMID:24886874
- SOX2 (SRY-box transcription factor 2): green, (monoallelic; Anophthalmia/microphthalmia-esophageal atresia syndrome MONDO:0008799; Microphthalmia, syndromic 3, MIM# 206900)
- SOX3 (SRY-box transcription factor 3): green, (x-linked; Panhypopituitarism, X-linked (312000); Mental retardation, X-linked, with isolated growth hormone deficiency (300123)) PMID:24346842 PMID:15800844
- SPRY4 (sprouty RTK signaling antagonist 4): amber, (monoallelic; Hypogonadotropic hypogonadism 17 with or without anosmia, MIM#	615266) PMID:23643382
- TAC3 (tachykinin precursor 3): green, (biallelic; Hypogonadotropic hypogonadism 10 with or without anosmia (MIM#614839)) PMID:19079066 PMID:20332248
- TACR3 (tachykinin receptor 3): green, (biallelic; Hypogonadotropic hypogonadism 11 with or without anosmia, MIM#	614840) PMID:20332248 PMID:19079066
- TBC1D32 (TBC1 domain family member 32): green, (biallelic; Syndromic hypopituitarism) PMID:32573025 PMID:32060556
- TBX3 (T-box transcription factor 3): green, (monoallelic; Ulnar-mammary syndrome, MIM# 181450; MONDO:0008411) PMID:9207801 PMID:19938096
- TCF12 (transcription factor 12): green, (both monoallelic and biallelic; Hypogonadotropic hypogonadism 26 with or without anosmia, MIM# 619718; Kallmann syndrome) PMID:32620954
- TFR2 (transferrin receptor 2): red, (biallelic; Haemochromatosis, type 3 (MIM#604250)) PMID:24847265 PMID:29743178
- TUBB3 (tubulin beta 3 class III): green, (monoallelic; TUBB3-related tubulinopathy, MONDO:0100154; Congenital fibrosis of extraocular muscles 3A, syndromic 1, with anosmia and developmental delay, MIM#621655) PMID:34652576 PMID:25559402
- WDR11 (WD repeat domain 11): green, (monoallelic; Hypogonadotropic hypogonadism 14 with or without anosmia (614858))
- ZRSR2 (zinc finger CCCH-type, RNA binding motif and serine/arginine rich 2): green, (x-linked; Orofaciodigital syndrome XXI, MIM# 301132) PMID:38158857
